lung (part 2 of 2)
Homo sapiens, Harmonizome dataset TISSUES Text-mining Tissue Protein Expression Evidence Scores

One of the usually paired compound saccular thoracic organs that constitute the basic respiratory organ of air-breathing vertebrates. (BRENDA Tissue and Enzyme Source Ontology, BTO_0000763)

Set type: tissue
Association: protein-tissue associations from automated text-mining of biomedical literature
Measurement: association by text-mining

Genes, continued:
PTPRB, NOVA2, STX8, PTPRF, FANCD2, NEIL1, IFNGR1, IFI30, CGB5, CDC20, DLD, GGTLC1, S1PR4, TOMM5, NCF1, CBX7, TAC4, NSF, SZRD1, NTF4, FZD4, TPBG, PFN2, DMD, SSTR1,
LTB4R2, MTHFSD, GH1, BNIP3L, SLCO6A1, SLC10A3, SCG5, DDX19A, ING2, POLB, ARCN1, DIO3, RUNX1, NDN, APRT, MCM6, MLEC, GLTP, NOX3, MT1A, OLFM2, NMT1, TLE1, ETS2, SLC25A20,
PLEKHG5, ERGIC3, AARSD1, PNOC, FIP1L1, SLC22A3, SLC12A1, G6PC3, PDCD1LG2, LOXL1, PTGER2, GPR87, TFDP3, RAB19, NCALD, PCBP1, OXTR, OR4F29, OXA1L, PDGFD, BEST1, CYP2C8, EIF4A2, EBF2, MIR19A,
NFE2L3, LZTS1, TAAR2, ADRB3, KCNK5, PYM1, NPR2, NISCH, CST7, TMEM53, CA12, GGT7, CD8A, PRDM2, KLRC1, LAPTM5, IRF9, MUCL1, RPS6KB2, CAMK2B, NDUFS7, NEK5, SPICE1, RGS5, CLIC4,
LIMK1, SIRT6, NIPBL, ZBTB49, LGALS14, SEPTIN2, USP47, NHERF2, TMSB15A, IPO8, CDKN2D, HS6ST1, MCAT, BMP2K, L1CAM, RUNX2, IRX2, RIPK2, SRRM1, GCGR, AEBP1, IRX3, RAMP1, EGFL7, TREH,
FGL2, PHYH, PNP, MIR192, SPAG16, UPK2, SLCO4C1, BUB3, CPB2, PDSS1, SIPA1L2, ME2, SLC24A2, EVC, ITPRIPL2, RTN4, ATP7A, SLC7A6, PLCH2, HYAL3, SH3BP4, MAGEE1, PLK2, USP10, LSR,
ATP11B, UGT2B11, SNAP23, ADH1B, LIPF, ACO1, PLK3, PTRH2, YWHAZ, CCRL2, XPO1, GRAMD4, AS3MT, OR2AG1, SATB1, KHDC4, DESI2, MYLKP1, GABRP, HIKESHI, SCGB1D4, RAB5A, KRR1, PALM3, USP25,
PRDM5, CCNL2, MPHOSPH9, HS3ST3A1, ATP6V1C2, DRC2, ERRFI1, TSPYL5, FZD9, MRM2, JOSD1, TM4SF4, NGLY1, ENDOG, MSANTD3, ORMDL2, KREMEN1, NEMF, MCRS1, MCL1, FTSJ3, PLAGL2, TSPYL4, SKA2, UNC13B,
EPB41L4B, MED19, SNX1, ORMDL1, PHLPP2, ECI1, POFUT1, IL17RE, PRMT6, CTNNAL1, LYNX1, GUCY1B2, GUCY1A2, TUBG2, NOSIP, DEPDC1B, TRIM28, PPP1R13L, TBC1D10A, FBXW5, CAPN8, MT1X, NFATC2IP, LRRN4, FPGS,
PCSK4, OR6Y1, STATH, CHD6, FEZF1, SCN9A, PCDH20, UMODL1, RIOX2, B3GNT7, SEPHS1, HIPK4, TIMMDC1, ARPC5, GRK3, DLGAP4, INSM1, TP53I3, RTP2, GPX7, CLCN6, OR1D2, TM4SF5, KCNK1, SLC17A9,
MINDY3, PSMA5, TRO, CCNA1, SAMD14, PI15, OR3A1, MS4A8, TRIM33, FAM133A, INTS7, CAPN12, SMG1, UNC13C, TOM1, BBS4, PPIE, ARHGAP10, MAGOHB, EIF4B, RNASEH1, GPX8, SPACA9, ABCC10, ING1,
MAP3K14, CEP290, SLC28A1, POU3F2, IGSF8, CCPG1, SDHAF2, DDB2, EPHB6, RTP1, DRAXIN, CRTAC1, ASB12, EIF2B4, INTS12, RBM3, TMPRSS11A, CDCA7L, KIR3DL1, PRR13, TM4SF20, GNG11, IGF2BP3, APLP2, DDT,
OR2W3, C6orf89, SLC22A15, NXNL2, ZNF224, UGCG, DENND2D, PLCXD3, DDIAS, BAZ1A, CST1, EEF1D, RNF111, MYO19, SLF2, RYK, ARL5A, LPAR3, DDX27, MIR190A, ABCA12, GUCY1A1, PARP3, LRP1B, MAP2K6,
RPS10, BEST4, GABBR2, ANLN, SRPK2, TDP1, HPS4, EMX1, SCP2, TAAR1, PELI1, MAP3K20, EIF3F, SAMSN1, MARVELD2, VDAC2, LRRC24, STK40, APOL2, TRAPPC5, FBXO4, TBC1D8, PSMD1, TUSC1, ULK2,
C2CD4B, SRGAP1, CHUK, SCGB1D2, TSPYL1, NMNAT2, GPBAR1, MAD1L1, USP30, GUCY1B1, POLD3, MAP1B, B3GNT1, FEZF2, GNPAT, GLRA2, MAGOH, IL22RA2, MDM4, RAB4B, UFL1, OR2H1, VPS41, ZNF521, ALDOA,
SPANXB1, HNRNPK, CT83, PARD6A, IL36G, ZNF12, ACP7, CCNY, ALDH1L2, IFRD1, CETN2, FABP5, FOXJ3, TAAR5, CFAP57, SLC35B3, EPHA5, HADHB, E2F5, IFITM1, PARD6B, AGAP2, ATP23, RIC1, ATP11C,
FZD8, OR4N4, IL12RB2, TOPBP1, SULT1C2, EIF4H, PEA15, RNF6, ARIH1, CSRNP1, RLIM, ADGRB3, HPCAL4, DKK4, IGDCC4, DNAJB8, LRRC26, HMGB3, VPS26B, CETN3, SLC35B1, RAD51C, ARPC5L, XRCC4, NSUN3,
NSUN4, VN1R1, CABYR, CT47A9, NSUN6, RAP1GAP2, TIMM8B, ALKBH2, LRRC38, VRK2, EFNA3, IFNLR1, DENND4A, BABAM2, U2AF2, KCNH4, REST, RND3, TNFRSF10D, ATF5, KLF12, WDR45, MIR197, KIN, BHLHE23,
RTN1, KPNA4, EDAR, COL26A1, HES3, IGHV4-39, BTG1, UPRT, NR2C2AP, EMX2, PRKAA2, OLFML3, MRGPRX2, WDR48, NSUN7, DSG2, PPP1R13B, CEP164, NTRK2, CDK7, CAP1, PDSS2, SLC24A1, NRCAM, SBNO1,
KNTC1, DCLK2, VTCN1, ESCO2, AHSA1, ELP5, AKT1S1, ANTXR1, CNTN2, BCL2L2, CYP4F2, OCA2, CCAR1, CYP11B2, HBG2, VPS26A, GABPB1, TCTA, SLC44A1, DOCK11, LMLN, TNFAIP3, LSM3, ATF7IP2, KCNQ5,
SPP2, ARHGEF18, CLCN4, ACTR1B, PACS1, HS3ST2, SPTB, LMO7, RAB3IL1, ZNF746, RPTOR, PSORS1C2, SERPINI2, GAREM1, IKBKE, MIR26B, SPANXA1, SPANXA2, USP1, EVA1A, MRPL37, SEC11A, MED12L, ZNF3, VPS4B,
TBL1XR1, MXD4, SRRM4, EML1, OR51E2, RILPL1, ALPK2, TTC3, ATP6V1A, XAGE2, SNRPB, TAF5L, MYCBP2, ZBTB1, CHD7, WDR77, MTMR11, SLC25A19, TEX15, USP14, KHSRP, POFUT4, SMAD1, ELMO2, POLQ,
PRR20C, PRR20E, ANKK1, REEP1, KYAT3, SFXN3, FZD7, TSHZ1, EBF4, KIRREL3, DDX39A, RPS21, ANO6, CD93, EIF2B5, HSD17B11, LETM2, KLHL20, SPINK4, ZNF160, DHX15, KDM5A, DNAAF5, CLDN11, ZNF580,
PRR12, FUT6, COL4A2, CCNH, SLC6A14, CAPN7, MIR222, LGALS2, NUBPL, MIR95, ILKAP, MRPL4, STAM2, CEBPE, H2BC21, MID1, PCSK1, TRAT1, BEGAIN, LRPPRC, KDSR, KLF7, TOMM7, FAF1, TMEM190,
PTPRS, CFAP45, RIOK1, CAD, SLC7A2, TGFBRAP1, GAL3ST4, RPS15A, EML5, MIR212, STIP1, PRR20A, DDB1, PDE12, SLC26A8, FUCA2, SORBS2, DSCAM, RPLP1, GRM1, KDM2A, HSPA2, RPL18A, RCHY1, IGSF3,
PDIA4, MS4A3, SQOR, ATG2B, SHISA2, USP33, SLC13A3, KRT12, DYRK2, DNAJC28, SPEF2, SCRN1, SHPRH, UBR2, TNFSF12, FCER2, RGS2, ERMN, MYL9, SNW1, SCN3A, ARL3, TCF20, GLRB, ACTL6A,
ZNF148, VCP, CIDEB, KYAT1, CERS2, PDIA5, GPLD1, RTN3, GABRE, PPP1R3B, ALDH1B1, TDP2, CYP11B1, FGG, SF3B1, RILPL2, MPP3, FAM3C, SRRM2, NXNL1, GPX6, KCNT2, ITPKA, FBXL12, BAG3,
TIFA, TUBB1, SNX5, PDCD6IP, PAX9, KCTD10, HES6, TRIM15, ST13, FBXO45, SNRNP70, ACP2, ARIH2, MEOX2, SAMHD1, PAX5, TRPC5, KRT16, GSPT1, ACVR1B, ULBP2, RBMY1F, GINS3, FUT5, SNRNP200,
PRSS22, TAS2R38, QSOX1, KLC2, PCDHA1, ZBP1, ITIH3, KIFC1, GAGE1, GLYCTK, PDCD5, SLC45A2, BCR, GNRHR, SLCO5A1, IFT140, IFT52, DHX29, AMER3, ELAVL2, CHN2, ACER2, ESF1, ST7, KCNH7,
DOCK6, FUCA1, IL4I1, CARD10, HSPE1, LAG3, ELAVL4, TPSB2, RGS3, RRAD, SGO1, RPGR, LCMT1, ABLIM1, FKBP8, ANXA10, SPINK6, TUBD1, IFI6, USP3, SLURP1, TAF11, TTC8, SH3GLB1, KPNA3,
TAAR6, FOXF2, TMEM88, ADAM21, MSMB, VASH1, XCR1, MYO9A, FOXN4, CNTROB, P2RX1, RNF146, PLXDC2, WEE1, TAX1BP1, PKP3, DAP3, NINJ1, SLC28A2, HTR6, TSPYL2, LYPLA1, DSCAML1, OR51E1, B4GALT6,
YEATS4, TIMM50, ELF4, ABCC5, MAP4K3, CERK, ZNF222, SLC26A3, SH2B1, LCLAT1, ARMC8, ASMTL, IRX1, SIGLEC10, TMEM135, APIP, ADAMTS19, FDXR, TPPP3, NRXN1, SLC25A23, GAL3ST2, HACL2, ARPC2, CAMK1G,
MTA3, ESYT1, MUC21, ZNFX1, RPS7, TNFRSF21, PROKR2, SUZ12, YIPF6, SLC25A21, CACNG7, CLIC2, PTBP2, FLOT2, ODAD4, APLP1, MCM3, GPR119, ABL1, PTGES2, SCN8A, NLRC3, NPL, AMER1, POMP,
RAP1GDS1, GSDME, NRTN, MIR187, SLC16A13, EMC3, EVPL, CAPRIN2, PFKFB1, SERPINB4, HERPUD1, IGKV1-17, ATP5F1B, RBMY1J, RNASE2CP, LEFTY1, CYP24A1, GLRA1, MYO7A, DYNC1H1, STK16, ATG12, ANXA8, CEMIP, CHIC2,
RMI1, SRSF10, CLIC1, GSTK1, THOC1, CDH15, PSMD4, VAMP8, ODAD2, BIN3, CENPF, NEUROG3, TUBG1, GJD2, PCDH19, SPINT1, ATP5MC1, DYRK3, DLG2, RRM2B, BCAS2, RPAP3, PITPNM1, PFDN4, HIPK1,
GPR176, UACA, CAMKK2, CHST11, RAD23B, FOXE1, RBP2, CAPN5, ZNF699, NEUROG2, DNAJC7, RASGRP4, RAB11FIP1, NDUFS1, BATF2, ANKRD49, TRIM22, AAK1, EFNB3, NUPR1, PALS2, IFI16, RASGEF1A, DIRAS3, PITPNB,
TBC1D31, CAPZA1, JAML, SARM1, DLAT, IGLV5-48, CNTLN, GFER, AQP12A, RASSF3, XPO6, STAM, HMGN2, SLC7A7, ADARB1, GALNT3, G0S2, SKIL, HPS6, DUSP5, CST2, CLNS1A, RGS1, MLF1, NEFM,
ATG9A, NAV2, RANBP10, IFT57, PHPT1, ATP5MC3, ADGRL2, INPP4A, PPOX, PPM1B, MAGEB2, CADPS, ASGR2, CELA1, ZNHIT2, CROCC, TET3, MYO10, CERS1, ITPRID2, MIR15B, PIK3C2B, DNAH14, DNAH12, CITED2,
SLC71A2, GIP, CNTF, PLCD3, IRX4, DERL1, HTR7, CCDC112, SLC24A4, TENM2, DMBX1, PSMA6, SPRY4, CNTN1, SUCLG1, SLC36A1, KLC3, RPL4, TRAF4, KIR2DL4, ALKBH3, JCHAIN, NUMBL, SHISA3, SETD2,
DCBLD2, FOXO1, RPL39L, RUVBL1, CETN1, IFNA7, PBX2, ULBP1, MND1, MIR10A, MLC1, NME8, MGAT3, SPRR1A, DDN, NUP88, ADGRG1, MIR27B, SMCP, MIR215, RPS23, TUBA1C, GRIK4, CREBZF, TNFAIP2,
BPIFB2, ST3GAL6, PLP2, CLK3, ZFC3H1, PLCB4, LIFR, ADGRL1, USP12, HIF3A, GULP1, CHRNA9, GTF2H2, PMPCA, TESC, UBE2C, SLC22A2, MYO5C, TEP1, RAB27B, ICAM4, NUBP1, CLSPN, KDM5B, SAMD4B,
HACD3, ACOT1, ATP6V1E1, PHLPP1, RCC1, KCNK13, CLCN1, SVIL, RIPPLY3, EYA1, SRSF6, AP1M2, MYH14, SSBP2, UHRF2, SF1, CD248, ARHGAP18, E2F7, TNFSF13, NR4A2, FDX1, KLK12, TUBB4B, CHD5,
XRN1, B9D2, SETD1A, MYBL1, GPR27, ATP6V1D, ITGB5, TRIB3, C19orf33, NSMAF, SLC22A17, KLF1, NIPSNAP1, ZBTB7A, STARD13, CCL27, PSMA1, RPS27, ELAC1, AQP11, DYNC2LI1, EFNA5, AGPAT1, PLEKHO1, GRHPR,
RAP2A, EIF4A1, RPLP2, CASP5, PSME3, YJU2B, PRCP, PDZD11, UBXN1, NTPCR, CD48, PSPN, LEMD1, CORO1B, ARID2, OTX2, BRAP, UTP20, WASF2, IL27RA, DCAF1, PDE6G, RPL19, PLVAP, KCNQ3,
DCP1A, NECTIN1, WWC2, KMT5B, MED1, PARP15, NHP2, CCL16, CSPP1, PLIN1, TMEM38A, SLC22A8, SYCP3, PLOD3, HEBP1, VSIG4, ACAP1, PCSK6, HDAC5, HMGN5, NOP10, DEFB104A, AFDN, SLC22A1, BTF3,
RFX3, GAGE12I, MKRN1, IFNA10, HES1, DRC7, ESRP2, MYO5A, TP53BP2, NUBP2, SERTAD1, CST5, IQCB1, AADAT, RNF135, PRDM16, LYL1, COL17A1, DNASE1L3, TIMM13, ABCB6, FBXW2, HTRA3, GOLGA2, ZNF16,
SNRPE, APLF, RPN2, TIMELESS, SLC22A9, MIR148B, HS6ST2, ATP5PO, MSRB2, RPL34, EP400, GLP2R, DPCD, RPL23, CTR9, MIRLET7A3, ABCC13, CDC37L1, PPP2R3A, MADD, CLDN14, NPRL3, CLEC11A, WIPI1, AQP12B,
MEGF11, MAPRE1, DSG1, HSD17B1, FBXO43, TMPRSS9, S100A3, PTPRU, PARK7, LDB3, BMX, C6orf15, CCNG2, SSNA1, SARNP, SEMG2, MXI1, DRD5, ELOA, POLR3B, FUT7, PIEZO1, CAV3, SFMBT1, ELAVL3,
SPRR2A, HNRNPA0, CBLC, RNF17, FES, GEMIN4, KCNJ12, SOCS2, GRIN3B, OIT3, NUP98, IL36R, IFNA8, NDC1, UBE4A, PRKCB, L3MBTL1, SETD7, SIX4, HMGB2, CSNK2B, EYA2, CCDC88C, MMP24, CD14,
SLC7A1, BPIFC, CD2, HOXB2, CDK16, OS9, H2AZ1, KCNS3, CLCN5, CA11, DYRK1B, EPS8L2, ZFP30, RCN1, ATP6V1B2, GNRHR2, MFF, CAPN2, CCL23, GIMAP4, SERINC2, TPPP, CCNA2, SDAD1, ZNF195,
CSPG5, RFX2, USP4, ELK4, FGGY, B3GALNT1, RBM27, FCER1A, KCNJ4, ORAI3, CDH4, PRKCZ, HNRNPD, UNCX, TENT5A, BSND, SERINC1, TJP3, MSX1, ODAD1, RPL11, HDHD2, SLIT2, FFAR2, SIM1,
SLC7A4, SESN1, DNAJA1, FFAR4, HIVEP2, GASK1B, NSUN5, SRSF2, TAMALIN, SYNCRIP, CLUH, CLTC, MVD, HBZ, LCA5, AGAP3, KIFAP3, ADGRL4, MATR3, IL1RAPL1, GFPT1, PTGFRN, IGSF9, SSTR3, ULBP3,
CERS6, THAP1, NHLRC1, ABCC11, SLC4A4, CCL28, BMP8B, OR10R2, ADGRE5, COG1, CDC34, GALR2, ESPL1, C1orf174, CPZ, LRPAP1, TDRD1, B4GALT7, PRG3, BACE2, LIG4, MED23, RETREG1, RMDN2, NBAS,
POU4F3, MIR214, CNTN4, PIK3R3, PLA2G4B, JMJD7-PLA2G4B, EHD3, KRTDAP, ART3, SFMBT2, CNDP1, DEK, PANX2, CCHCR1, HSPA4L, PLPP3, AQR, RTN4RL1, KLRD1, STK17B, PRAMEF20, DAPK2, NAPRT, MRAP, GAB2,
PDE6C, XRN2, SOX1, RHCE, KCNJ16, PPA2, CTSZ, PDIA6, ELAPOR1, NHERF4, UGT2A3, PHLDA1, IMPDH1, DXO, PLEKHB1, SMC3, DDO, MYO1D, BCO2, CSF3R, CDR2L, TCL1A, GALNT1, MAPK10, ADAT2,
CKS2, METAP1D, MAP3K2, ABCA7, GLRA3, MYBL2, SPN, ADGRA2, GOLGA5, ACVR2A, TUBGCP4, NEU4, ZBTB16, SEMA4C, OLIG3, SEC61A1, OMG, GYPE, STMN2, POU3F1, KAT8, LHB, MBD2, HOXC9, OR1J2,
DACT2, CHMP5, LMAN1, SLC31A1, ASAP3, SREBF1, RPN1, CEP120, BTNL2, PTK6, NUDT3, CHML, COX8A, POLA2, GPD2, SLC35A1, TPI1, SLC5A3, TAS2R9, MKS1, GRM8, YBX3, GATA1, ADIRF, OR6B2,
INPP5K, IRS4, ALDH3B1, GSK3A, TANK, SEPTIN7P2, ING3, UBE3C, FBXO5, TCF7L2, MAP3K1, HMCN1, CRELD1, PLA2G4C, MFSD2A, SNX3, STK38, MELTF, DMKN, DKK2, CALCB, KCNN2, PIN1, CELSR2, TTLL1,
GAL3ST1, UCHL3, RNF25, ARAP1, NFAM1, COL7A1, SUV39H2, UBA1, SYNPR, SLC10A6, EPM2A, FUT1, MSGN1, HSF2, OR10T2, KIF7, KRT77, BTRC, USP8, ALAS2, EDRF1, ZNF266, ABCB9, DST, GNAO1,
DPH1, PKN2, SLC75A1, HBQ1, USP28, SAXO6, MTHFD2, CHST15, FGF8, KDM6A, CENPH, COX17, ST6GALNAC3, NKX1-1, TIAM2, ASIC2, MAB21L1, CCDC39, COASY, SMAD5, ANKRD6, C3orf18, GNRH2, GFI1B, PLA2G2E,
MRPL58, KIF15, ASPN, GNS, ELOVL6, PANK2, AZGP1, MYH2, NOP2, CHN1, B3GAT3, PCSK2, ASAP1, SALL3, BMPR1B, NOTUM, LFNG, DPF2, USH2A, RGPD1, NCOA2, MYOF, SLC8A1, CD160, LCTL,
BACE1, RCOR1, RHBG, BRIP1, TAFA4, DOK4, SLC16A8, TXNDC5, GFRA3, PSMB5, AICDA, PVR, PMM1, TAS2R4, TRIM72, METTL6, GRK2, DACH2, MKKS, GBE1, SLC18A3, FUBP1, ITPK1, RAN, TMEM131,
SERPINF1, ANK2, ARMCX1, CRLF3, CCNF, STK38L, TRAP1, RBFOX3, NFKB2, GGH, TECR, PHKG1, HSPB6, PTPRZ1, FLII, IQGAP3, PARP4, AOAH, FAN1, TNFSF15, BHLHA15, TAS2R14, SCPEP1, ESRP1, VTI1B,
MAPKAPK3, LRRC42, MPZL2, PRKRA, RDH10, KCNJ3, VAMP3, PTPN14, PSORS1C1, CNTN3, DYNLT4, ERMAP, CCDC12, BTG4, CIB1, SPA17, SLC28A3, TMEM100, BCKDHA, CHI3L2, NEDD8, GJB4, BCS1L, ERLEC1, EFHD2,
TTK, ALDH3B2, GPR19, OCM2, EIF3M, DNAJC1, IL23R, RAD51D, GBA2, ZNF75CP, OCM, PAK4, CARM1, PRAME, ADAMTS1, SMAD5-AS1, KLK4, S100A1, NPHP3, SHB, RAPGEF4, CACNA2D4, CA14, TAL1, MIR107,
YWHAE, KCNMB1, NKD1, GABBR1, RASSF7, ETV5, BAGE2, MAP4K4, FKTN, TOMM40, CFAP52, STMN3, NMI, LBX2, FAM131C, CYP2W1, PAICS, NDUFB9, SMAD6, ENOX2, TCL1B, TSN, ACTC1, SPEN, TRERF1,
HBG1, ZNF75A, SCARF1, GPR84, KLRC3, FRMD5, KLF3, ZNF44, A4GALT, ATRX, CRYGD, LETM1, ASGR1, ALX4, NSUN5P2, PNO1, SPNS2, CD226, RNF144B, VPS72, OPN3, EIF2AK1, RFX5, HNRNPH1, PTPRO,
BID, WT1-AS, OR10K2, CSGALNACT2, POLD2, PSMB4, IFI35, PRSS3, PLSCR1, MAPK11, TFCP2, SIL1, MYH7, SLC25A18, ADGRE3, LPAR5, PTPRK, TMEM209, MYOM3, COPA, A2M, NCK2, ROR1, FANCA, SLAMF1,
TMED5, ESYT2, IMPDH2, ARHGAP17, FGA, RAD51AP1, ANO7L1, NNAT, DEFB105B, IRF2, NAT14, NKAIN2, POPDC1, CSHL1, PCSK5, CDH3, MS4A7, FLNB, CHST6, SPINK5, NLRP7, PTPRE, NTRK3, COX7A1, DYNC2H1,
UBE2F, EN1, NEU3, CROT, TRPV2, NAB2, BCAM, HOXD10, CCNI, ARPC3, ADAMTS12, PLAGL1, MACROD1, ST6GAL2, SLC6A6, LY6G6E, TGFB1I1, HEMGN, MAN1A2, HCCS, SORT1, SRGN, CHST4, HEXB, CD3D,
BMPER, ANGPT4, DNAH1, ACAA1, LSM1, PGBD1, NLRP4, ABCG4, MBD1, GPRC6A, IER3IP1, TAP2, NUDC, FFAR1, MNDA, TCF7, ZNF33A, SLC44A4, BBS9, ISX, RNF7, MYO18A, HTR1B, MTURN, ITGA8,
ACAA2, SLC9A8, SLC6A20, CD99L2, LMO2, MEIS1, ZG16, AVIL, MARS2, BIK, NDRG2, IGLV3-19, GLIS2, TBX5, MARVELD3, VIRMA, PCBP2, GAL3ST3, ARHGEF2, KLF11, SGPP2, CHID1, AP1G1, DOK2, ACVR1,
ZNF347, FABP1, BNIPL, FRK, DEFA5, MAP9, PPP1R16B, CCNT1, WDR13, TKFC, SHANK1, IGIP, PRTG, MAPK15, TSNAX, IL17RD, CAGE1, WRAP73, BCAR3, CLPB, BCOR, TNFRSF9, FANCL, IGLV5-52, WWP1,
IFI27, CR2, EIF3I, FGL1, NCR2, EFHC1, ST6GALNAC5, ZDHHC23, MAGEC3, TICAM1, MIR137, CRIPT, ABCA2, TIMM8A, CBFA2T3, VDAC3, AQP9, ASL, LGR4, WDR11, PPID, TSPY1, HNRNPUL1, POLM, CTDSPL2,
PLCE1, CCNB3, IGH, ADGRG6, NDUFAF2, KLRC2, MBD3, BCL11A, TRIM16, PRR11, ITCH, SREK1, TCN2, GPC1, UBQLN3, LGSN, EVX2, MAN1B1, BAG6, FZD5, LY6G5C, RYBP, FAS, LMNB2, ACTR1A,
PBX1, BHMT2, CRISPLD1, DOCK8, OR5K1, SLC48A1, AP1S1, IGLL1, ATP5F1E, PHACTR3, NEK6, NUP205, SEMG1, TMPRSS15, SPC24, PHF23, SV2B, SUPT20H, TBC1D7, MAP3K11, P4HTM, CRISPLD2, LIPI, TRIM10, MTF1,
ERAP1, TMF1, TRIM47, COL4A5, ARSD, CDCA5, PAEP, RND1, KRT1, NASP, TRRAP, IK, GNG10, UMOD, NAE1, RNASET2, CHST12, HTN3, GRIA4, DTX1, MAGEA12, CUBN, ERV3-1, MPEG1, SMARCAD1,
PAX4, DDX12P, SRSF5, CAPNS1, NOVA1, IGSF5, AHSP, NTRK1, USP5, COX5B, CTSV, DDIT4L, GRID1, JAM2, AJUBA, TRIM46, ZNF45, FCGR1CP, ASTN1, HEYL, ALDOC, FAIM2, MLLT10, C18orf54, PPP1R15B,
CDC37, STRAP, TMEM259, KCNMB4, SRCIN1, TRIM26, PLEK2, PNMA6A, STAT5B, LSM10, ALDOB, POU5F1, SLIT1, SENP3, ERCC6, DDX6, CT45A1, KRT6B, PILRB, TNFSF18, PADI2, ARSL, PTGFR, SOX13, RECQL4,
TSPAN1, HSPH1, LY6G6C, TOX4, ADD1, TSPY3, TSPY10, LHCGR, DNAJA3, CACNA1D, SMC1A, SFRP2, EXT2, ACRBP, PTP4A1, DAZAP2, INTS11, GP9, SCGB1D1, HES2, NSMF, AGGF1, INVS, SCN2A, STK33,
GPR132, MPDZ, SP110, BRIX1, ARHGEF10, RPL32, POLR3G, LIPA, OTOG, SEMA3G, ATP2A1, XYLT1, CACNA1C, SPTBN1, TAX1BP3, MIR22, NMT2, KCNE2, NR1H4, RAD18, CTNNA2, NR2F2, FAM168A, SOX21, HOXA10,
DDOST, LCP1, IL17D, ERH, POT1, DPH2, CAMK1, KIF17, RANBP2, GALNT12, MKRN2, SMURF2, PATE1, RASEF, KDM5C, PLXNB2, CASD1, PEF1, SPTLC2, TSHB, SNX25, PRDM11, PTPRA, GIPR, PCDH12,
AMOTL1, DGKI, PCDHGC3, HAO2, YBX2, HAO1, ART5, GCK, ZCRB1, CCDC27, GRWD1, LSP1, ABCF1, ADAMTS15, MIR346, ADAMTS13, GAD2, KIF3B, CLCNKB, ECI2, IFNA4, PLXNA3, FUT9, TPTE, SLC19A2,
HRK, TFR2, FICD, UBP1, SPON2, OSGIN1, MSX2, RRAGD, HRC, FFAR3, RSPO3, TBX18, RAD17, SLC4A1, NDUFS2, REXO2, GABARAPL1, SYT2, VAV1, H3C7, H3C8, H3C4, H3C12, H3C11, ZSCAN1,
HDLBP, DPAGT1, TUBB2A, H3C2, CORIN, EDEM1, MYEOV, KCNN3, RAB5B, KLHL17, FBXL5, IRF8, MIR25, ERP29, DUSP4, FXN, CRABP2, PNN, HNRNPL, MT1E, SNRPB2, COPS3, DFFA, IRX2-DT, CUEDC2,
DEPDC1, MAFB, CARD8, TBCC, SRP19, NAP1L1, KIF1C, LTV1, CHST5, RGS4, PRIM1, CELSR1, TCF12, GSTA5, VGF, FDFT1, PRAM1, CREB3L4, PCGF2, TNK2, NABP2, CENPV, UBASH3B, LY9, C1QB,
COPB1, PLS3, SPMIP8, CHSY1, CCN3, DNAJC2, NLGN1, PLEC, CYB5R3, ZNF367, SCAP, AKAP1, AGR3, HUNK, STAC, WDR76, SLC35B2, RAB10, RFXAP, HACD1, KDELR1, MMRN1, GADD45GIP1, ARMC10, UBR1,
MYADM, MANF, FKBP7, FKBP9, CASQ1, EMB, ZNF324, PSMC4, MLH3, TRIT1, CLEC4C, KCNH6, NUTM1, F11, EXO1, PRAMEF10, MIRLET7D, PTOV1, PRKCE, TPP1, ERC1, CASQ2, MC4R, MAP6, DGKZ,
SAA4, RGCC, USH1C, SLC2A2, SLC7A3, PDP1, PINK1, CFHR1, CPLX2, H1-2, ZBTB24, MIER1, ABL2, CAPG, ABCB7, DGKA, ANKH, NAPA, TBX3, UROD, HBS1L, FKBP6, PIAS1, TIMD4, HSPA6,
PDZD2, RING1, CNGB3, SLC10A2, LMTK2, PDCD11, NCKAP1, FERMT3, GNB3, CD300A, TIMM9, PGLYRP4, FCHSD2, RAP1GAP, BTBD7, H3C6, NR1H3, FNTA, ALOX5AP, ZNF263, SRPK1, NARS1, BCL6B, AATF, HTRA2,
HOMER2, ARHGEF5, KCNQ4, CEP43, NECTIN2, SOCS5, FKBP3, HAMP, DBH, MRPL49, NCF1C, FANCB, UCN2, CEACAM7, SBDS, INTU, TNFRSF4, ENTPD2, CRNN, SIX6, DFFB, GPSM2, TUBB, TIGAR, RIN2,
H3C3, PFDN2, CST9, H3C10, PAX7, CISD1, RAD54L, DAZAP1, KCNB1, CIAPIN1, BAK1, DARS1, NUDT5, HCN4, EPHA7, CRX, ILF3, B4GALNT1, CDH8, PLXNA4, PUS3, RAB11A, NRG2, NUTF2, CDK9,
OPLAH, UNC13D, PCDH7, H3C1, GPER1, CGGBP1, MAP2K5, COLEC10, FGFBP1, ARPP19, PLXNA1, HGS, RASIP1, NIT1, ADHFE1, GHDC, UNC13A, SNCB, PRNT, PDCD2, ZNF304, RELN, CD8B, VGLL4, NCLN,
CMTM8, KIDINS220, SLC12A5, HLCS, GABRB1, ATP2B4, BAZ2A, CCL15, RANBP9, PICALM, EIF3G, ATP4B, MORC3, MZF1, MAN2B2, PLCG2, RBMXL1, TMPO, KIF1A, DBN1, CDC73, C2, SUPT16H, EPHB2, TIMM10,
OPTC, RSF1, YWHAH, NPAS3, PLB1, KIR2DL1, HNRNPH3, CENPA, DDX10, PADI3, SLC25A29, STX5, VAMP4, PMAIP1, HCN1, TOX, NAIP, RUNX1T1, MLKL, ASPRV1, MYO6, GLG1, INSL5, RXFP4, PACS2,
TAL2, VEZF1, LARGE2, NCSTN, SLC22A10, PARVB, CA7, KLF13, SLC16A5, UAP1, DCLK1, SLC25A37, SEPTIN8, METAP2, ZNF185, RPL14, XPR1, CAMK2G, ADGRE1, TRIM45, VSIR, SLC17A6, CCL3L1, PAAF1, MTMR3,
DTYMK, VSTM1, TRIM25, HADH, SSR1, KCNJ2, RACGAP1, FKBP1A, ELF2, NAALAD2, GP6, MYCBP, ZFPM1, CLPX, HOMER3, DOK5, POU2F1, NLRC5, RHCG, IL5RA, DCX, SNX19, CPOX, COLEC11, ALDH8A1,
TAS1R2, NSUN2, SET, MIR191, PIGG, GPR17, RAPGEF6, GLDN, PSMB2, NAT8, ALAS1, PAQR7, ATG9B, GABARAP, CMIP, SIRT3, SIN3A, HSPA1B, HRG, MAN2A1, ACYP1, MPI, ADGRB1, IGLV2-14, BTD,
IFT88, SLC30A4, ZFX, UNC119, SPTAN1, HLA-DQB1, GBP2, LMX1A, TNFRSF13B, OCRL, JPH4, DYNLL1, USP9X, PCDH15, CD72, ACYP2, CFI, FRAT1, NUP214, AHCY, CCDC85B, SNIP1, RAP1B, ETNK2, POU3F3,
CAB39L, KIF20A, C1QC, CD300LF, H1-5, TGIF1, RPS19, FBXO44, LPIN3, ADIPOR2, SREBF2, DGUOK, MARK4, TSGA10, DRD2, FUS, CYP27B1, ADAM2, TFAP2B, LMO1, IFIT3, PARVG, SLC7A13, KIR2DL3, ARL2,
PTPN9, GET1, PALS1, UGT3A1, SYMPK, ANKHD1, MAGEC1, GRAP, CHODL, SPON1, SCAI, NAGPA, TCF7L1, PZP, DPP7, IL26, KLF8, UVRAG, PAM, PYCARD, VIT, CPNE3, PMP2, SHKBP1, GUK1,
MBD4, PLCD1, MYL3, SRSF9, SYN3, TLN2, HLA-DRB5, BOK, HFE, C4BPA, OTX1, TAS1R1, GJC1, RTN4RL2, FEV, TMPRSS13, CLSTN1, RAPGEF2, SLC25A30, SSRP1, HIPK2, TPGS2, TSHR, MARS1, PSMB3,
DKKL1, NAA10, ZMAT3, RECQL5, DPYSL3, GDI1, RBMX, PRKACB, ST6GALNAC1, AP3B1, PHACTR1, DENND1B, CD37, SCRT1, PPP1R15A, HPCA, ST8SIA4, TPM2, FLI1, ASH2L, SELENOK, TRIM31, TTC34, ESRRG, GTF2IRD1,
ACTN1, EMP3, MSTN, PURB, PSG5, TAAR8, CPT2, LIN52, SDHD, EIF6, LRRC8A, NQO2, PAK5, KRT9, SLC13A2, ZNF217, RAB25, BDH1, TULP1, TRIP6, KIF11, PDE7B, SLC20A2, PPIL2, CNTN6,
STX10, RPL7, GFRA1, NCF2, PMS2, SOX15, CD1E, SNRPD1, PPIB, GALK1, SMURF1, PPP2R2D, RBMS2, PHF12, CHPF, ATG4B, DYNLT1, MS4A1, CRHR2, ROBO3, LPP, RNF11, SNRPA, ODF2, EPS8,
LIN37, PGLYRP2, SUGP1, PSMB9, ATP1B1, PTPN23, ARL2BP, RAB12, PTPRN, OR10K1, CCNDBP1, SMTN, IYD, DERA, TOX2, METAP1, SSX2IP, AVEN, SACS, DCC, LIG1, MTMR12, ACTN2, VILL, PCDH1,
CYP3A43, CKAP5, RHOA, RPL13A, PAF1, PABPN1, PTPN6, CIC, REG4, PSMB8, LHX3, HHAT, SORL1, FABP6, CAPN15, HIPK3, KCNC4, GARS1, ZNF629, RSAD2, CIB2, ZNF763, RNF4, GRIA1, ZNF501,
ANK3, MIR32, CD302, DAB2IP, C1GALT1, PPP2R5E, DSPP, ANKRD42, EFNB1, HOXA11, HACE1, STEAP3, DNASE2, IGKV3-20, FBP1, PBXIP1, ZNF569, SENP1, MEA1, NR2C2, PDZD4, PRPF19, AGK, NDC80, CRABP1,
LAMTOR5, SF3B2, STN1, MIR184, G3BP1, ARTN, JAM3, ATP2A3, PCP4, DDX43, ULK1, SERPINB10, RASSF10, BST1, IGFBP4, VRK1, EPC2, KPNA2, BET1, EPB42, HLTF, ESRRB, FSHR, KTN1, BNIP2,
NOXA1, PLCL1, LAPTM4B, NBR1, SLC4A9, MYDGF, SPTBN4, REG1B, RAB13, FAAH, CAMLG, HYDIN, KIF2A, NSD2, SLC26A7, PHIP, MBP, PRG2, CTNNBIP1, CKAP2, TDG, HNRNPF, UBR5, SLC15A3, EPHA4,
RPLP0, UPK1B, ADGRV1, NANOS1, NUCB2, REG3A, NR4A3, GRN, RO60, DUSP10, NCR3, GLRX2, FCGR2B, CCAR2, S100A13, HMGCL, FKBP2, TBR1, ARHGAP1, BBX, CDH23, KLRB1, SOX10, BCL2L13, PDE3B,
LHX6, KCNN1, ETV7, EIF4EBP2, SLC1A3, ST8SIA2, PSME1, PDE8A, ASH1L, TCERG1L, MATN1
